# Cancer diagnosed by doctor 2453

Organism: Homo sapiens
Source: Enrichr library UK Biobank GWAS v1
Set type: genes mapped to variants associated with a trait
Resource: https://www.ukbiobank.ac.uk/tag/gwas/

Genes (13):
HLA-DRB1 CCND1 NEK10 HNF1B TOX3 FGFR2 ASIP TTC28 HOXB13 TYR POU5F1B DEF8 ATXN7L3B
